abnormal mitotic cell cycle
Drosophila melanogaster, FlyBase phenotype annotations (phenotypic class, or the anatomical structure affected)

Phenotype that is any abnormality in mitotic cell cycle (GO:0000278). 'mitotic cell cycle' is defined as: 'Progression through the phases of the mitotic cell cycle, the most common eukaryotic cell cycle, which canonically comprises four successive phases called G1, S, G2, and M and includes replication of the genome and the subsequent segregation of chromosomes into daughter cells. In some variant cell cycles nuclear replication or nuclear division may not be followed by cell division, or G1 and G2 phases may be absent.'

Identifier: FBcv:0000432
Synonyms: mitotic cell cycle defective
Parent terms: is a abnormal cell cycle
Child terms with annotated genes: abnormal endomitotic cell cycle (21)
Aspect: phenotypic class

Genes whose perturbation gives this phenotype (368):
- Cdk1: Cdk1<AF.hs> (heat sensitive) PMID:17431409; Cdk1<A171T> (heat sensitive) PMID:12456723; Cdk1<A171T> (heat sensitive) PMID:7588612; 1 more
- dlg1: dlg1<14> (P-stage) PMID:26886796
- cia (ciambella): cia<Z2269> (male, recessive) PMID:15004238; cia<Z4674> (male, recessive) PMID:15004238
- mgr (merry-go-round): mgr<1>
- Hsp83: Hsp83<P582> (larval stage) PMID:10716925; Hsp83<9J1> (larval stage) PMID:10716925
- fs(2)A2: fs(2)A2<7-1096> (recessive) PMID:4363796; fs(2)A2<7-1110> (recessive) PMID:4363796; fs(2)A2<6-578> (recessive) PMID:4363796; 4 more
- Zwilch (zwilch): Zwilch<1229> PMID:12686595
- ph-p: ph-p<409> (embryonic stage) PMID:16388795; ph-p<504> (embryonic stage) PMID:16388795; ph-p<lac> PMID:14993188
- Orc5: Orc5<unspecified> (third instar larval stage) PMID:11290306
- pav: pav<B200> PMID:12530961
- Mis12: Mis12<f03756> (embryonic stage) PMID:20980244
- CycA: CycA<C8LR1> (embryonic stage) PMID:16854973; CycA<Δ.Tag:HA> (embryonic stage) PMID:18955499; CycA<5> (embryonic stage) PMID:16854973; 8 more
- lwr: lwr<118> (embryonic stage, germline clone) PMID:19529778
- mar: mar<1>
- mei-S332: mei-S332<8> PMID:7585942; mei-S332<4> PMID:7585942; mei-S332<3> PMID:7585942; 4 more
- flw: flw<G0172> PMID:17306545
- wg: wg<l-12> (heat sensitive) PMID:9665132
- moi: moi<M12> (larval stage) PMID:26110638; moi<CB02140> (larval stage) PMID:33085660
- ago: ago<3> (somatic clone) PMID:11565033
- eco: eco<1> PMID:14653991; eco<EY00297> PMID:14653991
- Fmr1: Fmr1<3> (embryonic stage) PMID:16949822
- nod: nod<DTW> PMID:1743485
- btm: btm<1>
- Gli: Gli<dv3> (P-stage) PMID:26886796
- shtd: shtd<1> (larval stage) PMID:17689521
- hfp (half pint): hfp<EP3058> (embryonic stage, recessive) PMID:14993190; hfp<13> (recessive) PMID:11879639
- Nin: Nin<Null> PMID:27422905
- eff (effete): eff<3> (recessive) PMID:9106658; eff<8> (recessive) PMID:9106658; eff<tre1> (recessive) PMID:9106658; 3 more
- neb: neb<TE20> (germline clone) PMID:9398441; neb<05217>; neb<ie1> PMID:9396743; 10 more
- sub: sub<131> PMID:17077127; sub<137D> (maternal effect, recessive) PMID:11973304; sub<158> (maternal effect, recessive) PMID:11973304; 7 more
- l(1)dd10: l(1)dd10<1> PMID:2498166
- Exo84 (Exocyst 84): Exo84<Z4840> (male, recessive) PMID:15004238
- aurA: aurA<3> (maternal effect) PMID:11827981; aurA<Ubi-p63E.GFP> PMID:21402878; aurA<1> (recessive) PMID:7720077; 4 more
- Su(z)12: Su(z)12<1> (somatic clone) PMID:17287254
- ttk: ttk<1e11> (somatic clone) PMID:16542414
- Med: Med<5> PMID:2498166; Med<1> PMID:2498166
- jub: jub<E1> (somatic clone) PMID:21402878
- Dna2: Dna2<D2> (recessive) PMID:108678; Dna2<lS> PMID:2498166; Dna2<D1> (recessive) PMID:108678; 1 more
- RpS10b: RpS10b<1> PMID:16576931
- hep: hep<r75> (somatic clone) PMID:16542414
- Scim25: Scim25<1> PMID:11290718
- mars: mars<91> (conditional) PMID:19174464; mars<EP2477> PMID:19486529; mars<91> PMID:23593258
- P32: P32<2> (maternal effect) PMID:25228646
- Orc1: Orc1<KO> PMID:18711130
- san: san<KG04816> PMID:14653991; san<1> PMID:14653991
- Arl2: Arl2<GS17851> (third instar larval stage) PMID:26953351; Arl2<Δ309> (somatic clone, third instar larval stage) PMID:26953351; Arl2<Δ156> (somatic clone, third instar larval stage) PMID:26953351
- Pabp2 (Pabp2): Pabp2<6> (embryonic stage, maternal effect) PMID:16198293; Pabp2<6> (embryonic stage, germline clone, maternal effect) PMID:16198293
- Hira: Hira<185b> (embryonic stage 1) PMID:26151671
- cnn: cnn<Cdk6A.Ubi> (embryonic stage) PMID:38233576; cnn<mfs8> PMID:10357928; cnn<HK21> PMID:17417628; 3 more
- Cks85A: Cks85A<ex15> (third instar larval stage, heat sensitive) PMID:21827746
- asl: asl<3> (larval stage) PMID:11245579; asl<2> (larval stage) PMID:11245579
- fws: fws<Z0161> (male, recessive) PMID:15004238; fws<Z1201> (male, recessive) PMID:15004238
- mats: mats<e235> (somatic clone) PMID:15766530
- grh: grh<B37> (somatic clone) PMID:16049114
- Incenp: Incenp<EP2340> (larval stage) PMID:16507586
- sd: sd<58d> PMID:12782275
- len: len<P103> (recessive)
- Rif1: Rif1<KO> (embryonic stage, maternal effect) PMID:29746464; Rif1<PP1.EGFP> (embryonic stage, maternal effect) PMID:35733247
- tacc: tacc<stella592> PMID:16186253
- ptc: ptc<S2> (somatic clone) PMID:11279500
- lqfR: lqfR<SG62> PMID:2498166
- CycB: CycB<+t10> (embryonic cycle 10) PMID:17151243; CycB<+t10> (embryonic cycle 12) PMID:17151243; CycB<2> PMID:12620185; 11 more
- Aos1: Aos1<c06048> (somatic clone, third instar larval stage) PMID:22745316
- Abl: Abl<4> (maternal effect) PMID:14676307
- fs(3)820: fs(3)820<1> PMID:1664033
- nebu: nebu<MI03549> (embryonic stage, parental effect) PMID:32690584; nebu<MB03129> (embryonic stage, parental effect) PMID:32690584
- brat: brat<11> PMID:16549393
- hd: hd<Ff> (oogenesis, somatic clone) PMID:28942426
- Arp1: Arp1<1> (larval stage) PMID:17360970
- Psf2: Psf2<SH0805> (embryonic stage) PMID:22993141; Psf2<SH0805> (third instar larval stage) PMID:22993141
- corto: corto<420> (recessive) PMID:9463384
- Map60: Map60<KG00506> (embryonic stage) PMID:22001900
- dotted: dotted<1>
- Klp61F (Kinesin-like protein at 61F): Klp61F<07012> (pre-blastoderm stage) PMID:19800237; Klp61F<07012> (larval stage) PMID:19800237; Klp61F<07012> (recessive) PMID:8227131; 13 more
- Cdc27: Cdc27<S092309>; Cdc27<E45> (somatic clone, third instar larval stage) PMID:16749923; Cdc27<L7123> (larval stage) PMID:12953067; 1 more
- stg: stg<hs.PE2> PMID:9665132; stg<hs.PE2> PMID:9441685; stg<4> PMID:19914234
- mit: mit<1> (maternal effect, recessive) PMID:4206459
- Acsl: Acsl<05847> (recessive)
- Myb: Myb<MH107> PMID:12032301; Myb<ΔC.GMR> PMID:11847115; Myb<2> PMID:11807028; 1 more
- Syx13: Syx13<ff16> PMID:11732848
- Scm: Scm<D1> (somatic clone) PMID:17287254
- geminin: geminin<k03202b> (embryonic stage) PMID:11641279
- Tlk: Tlk<Δ14> (embryonic stage) PMID:14561777
- bra: bra<1>
- tefu: tefu<atm-6> (third instar larval stage) PMID:28040742; tefu<unspecified> (third instar larval stage) PMID:16203987; tefu<1> PMID:16710445; 5 more
- mdlc: mdlc<c04701> (somatic clone) PMID:24026126
- cup: cup<21> (oogenesis stage S5) PMID:16399084
- sc: sc<10-1> PMID:9665132
- Spc25 (Spc25): Spc25<19B> PMID:17895365; Spc25<mitch-1> PMID:17895365
- l(1)dd9: l(1)dd9<1> PMID:2498166
- eIF4A: eIF4A<1013> (recessive) PMID:10225996; eIF4A<1006> (recessive) PMID:10225996; eIF4A<1069> (recessive) PMID:10225996; 3 more
- BubR1: BubR1<k03113> PMID:11146659; BubR1<Rev1> (embryonic stage 3) PMID:16162651; BubR1<Rev1> (embryonic stage 4) PMID:16162651; 9 more
- mei-41: mei-41<2> (recessive) PMID:108678; mei-41<1> (recessive) PMID:108678; mei-41<D3> PMID:17227890; 2 more
- rl: rl<10a> (recessive) PMID:9648737; rl<10> (recessive) PMID:9648737; rl<hs.Tag:NLS(SV40-largeT),Tag:HSV-1-gD> PMID:16308331; 1 more
- 19w: 19w<1>
- mst: mst<2> (larval stage) PMID:21285248; mst<2> PMID:9144213; mst<3> (larval stage) PMID:21285248; 2 more
- Skp2: Skp2<ex9> (third instar larval stage) PMID:21827746
- ida: ida<PL17> (third instar larval stage) PMID:16749923; ida<Δ107> PMID:11870214; ida<D14> PMID:11870214
- RhoGEF2: RhoGEF2<04291> (embryonic stage, maternal effect) PMID:15699213
- dia: dia<Z4053> (male, recessive) PMID:15004238
- jumu: jumu<Scim31> PMID:11290718
- Grip75: Grip75<175> PMID:16476773; Grip75<unspecified> (maternal effect) PMID:12431375
- cmb: cmb<KO> (dominant, paternal effect) PMID:40396915
- Rca1: Rca1<3> (somatic clone) PMID:11782312; Rca1<2> (somatic clone) PMID:11782312; Rca1<2> PMID:11782312
- mad2: mad2<unspecified> PMID:21511728; mad2<Δ> PMID:17417628
- Rex: Rex<1> (maternal effect, semidominant) PMID:7828823
- sgo: sgo<Z0742> (male, recessive) PMID:15004238
- SkpA: SkpA<1> PMID:12730292
- Rexo5 (RNA exonuclease 5): Rexo5<c04255> (male, second instar larval stage) PMID:29045842
- gammaTub37C: γTub37C<unspecified> (maternal effect) PMID:12431375
- HDAC1: HDAC1<5-5>; HDAC1<5-5> PMID:15254542; HDAC1<3-10> (somatic clone) PMID:18454196
- dup: dup<a1> PMID:11676920; dup<a1> PMID:15671062; dup<a1> PMID:15268859; 2 more
- grp: grp<06034> (embryonic stage) PMID:19786576; grp<fsA4> (embryonic stage) PMID:29500190; grp<06034> PMID:16139207; 2 more
- PolE2: PolE2<LL07627> (third instar larval stage) PMID:24224125
- Rho1: Rho1<72R> (recessive) PMID:10485851; Rho1<72O> (recessive) PMID:10485851
- l(3)G34: l(3)G34<G34> (somatic clone, third instar larval stage) PMID:16749923
- retn: retn<unspecified> (germline clone) PMID:12141428
- spd-2: spd-2<Cdk20A.Ubi> (embryonic stage) PMID:38233576; spd-2<z3-5711> (embryonic stage, maternal effect) PMID:38233576
- Pp1-87B (Protein phosphatase 1 at 87B): Pp1-87B<87Bg-6> (third instar larval stage) PMID:2170019; Pp1-87B<87Bg-3> (third instar larval stage) PMID:2170019; Pp1-87B<87Bg-3> PMID:12750335; 1 more
- rod (rough deal): rod<Z3> (embryonic stage 4, maternal effect, drug conditional) PMID:25616898; rod<X-4>; rod<X-1>; 4 more
- Mer (Merlin): Mer<4>
- DCTN1-p150: DCTN1-p150<t.hs> PMID:9108366; DCTN1-p150<Δ22> PMID:16107559
- PpV: PpV<X9> (pre-blastoderm stage) PMID:31484673; PpV<X9> (germline clone, maternal effect, pre-blastoderm stage) PMID:31484673
- chb (chromosome bows): chb<2> (recessive) PMID:10747094; chb<4> (recessive) PMID:10747094; chb<3> (recessive) PMID:10747094; 7 more
- pita: pita<08859> PMID:16369566; pita<02121> PMID:16369566; pita<k14408> PMID:16369566
- Stat92E: Stat92E<06346> (maternal effect) PMID:14602078
- SAK: SAK<c06612> PMID:18196975; SAK<Ubi.GFP> PMID:18555779
- SMC2: SMC2<jsl2> PMID:16272408
- Invadolysin: Invadolysin<4Y7> (recessive) PMID:15557119; Invadolysin<1> (recessive) PMID:15557119; Invadolysin<1> PMID:2498166
- bam: bam<Δ86> (germline clone) PMID:18371420
- Idh3b: Idh3b<2> (embryonic stage, maternal effect) PMID:28104670
- Lkb1: Lkb1<X5> PMID:17486097; Lkb1<315> PMID:17507418
- Scim9: Scim9<1> PMID:11290718
- rdx: rdx<6> (germline clone) PMID:16651542; rdx<88Aa-1> PMID:2498166
- Haspin: Haspin<128> (larval stage) PMID:32750047
- NaPi-III: NaPi-III<MB04559> (embryonic stage, parental effect) PMID:32690584
- scrib: scrib<673> (somatic clone) PMID:14592975
- AGO2: AGO2<414> PMID:16024657
- Ras85D: Ras85D<ΔC40B> (somatic clone) PMID:12636917; Ras85D<ΔC40B> (maternal effect) PMID:14602078
- dpa: dpa<1> (recessive, third instar larval stage) PMID:11290306
- mus304: mus304<unspecified> (recessive) PMID:10733527
- pnt (pointed): pnt<Δ88> (somatic clone) PMID:12636917
- qua: qua<8-1012> (recessive) PMID:4363796; qua<8-1028> (recessive) PMID:4363796; qua<8-1062> (recessive) PMID:4363796; 3 more
- mama: mama<1>
- mh: mh<1> (maternal effect, recessive) PMID:11237467; mh<2> (maternal effect) PMID:25242033; mh<1> (maternal effect) PMID:25242033
- blw: blw<k04409> (recessive) PMID:10225996; blw<k04409> (cell autonomous, recessive) PMID:10225996
- Su(H): Su(H)<8> PMID:9665132; Su(H)<del47> (cell autonomous, somatic clone) PMID:15809036
- vrs: vrs<Z2566> (embryonic stage, paternal effect)
- fs(3)2755: fs(3)2755<1> PMID:1664033
- spno: spno<2-210> (non-rescuable maternal effect, recessive) PMID:1468646; spno<A42> (non-rescuable maternal effect, recessive) PMID:1468646; spno<P76> (non-rescuable maternal effect, recessive) PMID:1468646; 4 more
- Rab5: Rab5<Scim> PMID:11290718
- Chrac-14: Chrac-14<KG01051> PMID:24703848
- pal (paternal loss inducer): pal<1> PMID:8964459; pal<1> (recessive)
- polo: polo<S025604> (recessive) PMID:11352929; polo<S132408> (recessive) PMID:11352929; polo<1> (recessive) PMID:11352929; 4 more
- RasGAP1 (Ras GTPase activating protein 1): RasGAP1<Scim-b> PMID:11290718
- hpo: hpo<MGH1> (somatic clone) PMID:12941274; hpo<KC202> PMID:14502294; hpo<BF33> (somatic clone) PMID:14561774; 1 more
- l(3)SG28: l(3)SG28<1> PMID:2498166
- Sos: Sos<x122> (cell autonomous, somatic clone) PMID:15809036
- zld: zld<unspecified> PMID:16525017
- p53: p53<GMR.Ex> PMID:10778859
- sip2: sip2<7> (larval stage) PMID:30726162
- baf: baf<gfpA13T> (oogenesis) PMID:36842139
- BigH1: BigH1<HHH> (embryonic stage) PMID:32710625
- dsl: dsl<1> PMID:2498166; dsl<3> PMID:2498166
- ff3: ff3<ff3>; ff3<ff3> PMID:12942778
- Sce: Sce<1> (somatic clone) PMID:17287254
- Sumo: Sumo<04493> (embryonic stage, germline clone) PMID:19529778
- csw: csw<G0170> (larval stage) PMID:17306545
- Mms19: Mms19<EY00797> (embryonic stage, maternal effect) PMID:29361561
- dap: dap<04454> PMID:8980230; dap<4> PMID:8980229
- brun: brun<Z0704> (male, recessive) PMID:15004238
- tkv: tkv<8> (somatic clone) PMID:16412615
- E(z): E(z)<5> PMID:2498166; E(z)<5> (recessive) PMID:2341036; E(z)<66> (embryonic stage) PMID:16388795; 2 more
- N: N<l1N-ts1> (heat sensitive) PMID:15809036
- how: how<e44> (germline clone, pre-blastoderm stage) PMID:15723789
- fs(2)A7: fs(2)A7<7-750> (recessive) PMID:4363796
- piwi: piwi<2> (germline clone) PMID:9851978; piwi<1> (germline clone) PMID:9851978; piwi<06843> (germline clone) PMID:9851978
- lds: lds<4> (non-rescuable maternal effect, recessive) PMID:1916263; lds<1> (non-rescuable maternal effect, recessive) PMID:1916263; lds<352-16> (non-rescuable maternal effect, recessive) PMID:1916263; 2 more
- Cks30A: Cks30A<HG24> (embryonic stage) PMID:16033797; Cks30A<RA74> (embryonic stage) PMID:16033797; Cks30A<KO> (embryonic stage) PMID:16033797
- Ankle2: Ankle2<A> PMID:31735666
- enc: enc<KK7> (recessive, heat sensitive) PMID:8565840; enc<N8> (recessive, heat sensitive) PMID:8565840; enc<WW1> (recessive, heat sensitive) PMID:8565840; 14 more
- ncd: ncd<3> PMID:2513253; ncd<4> PMID:2513253; ncd<1> PMID:1522143; 11 more
- prod: prod<k08810> (larval stage) PMID:9009204
- JIL-1: JIL-1<z2> (third instar larval stage) PMID:19632217
- bond: bond<Z0165> (male, recessive) PMID:15004238
- tsh: tsh<A3-2-66> (recessive); tsh<NG1> (recessive)
- trbl: trbl<EP1119> (recessive) PMID:10850493; trbl<EP3519> PMID:10837248
- l(3)SG50: l(3)SG50<1> PMID:2498166
- Dcr-1: Dcr-1<Q1147X> (embryonic stage) PMID:16949822; Dcr-1<Q1147X> (somatic clone, third instar larval stage) PMID:20400939
- l(3)99Fa: l(3)99Fa<P1003>
- RfC4: RfC4<Scim> PMID:11290718; RfC4<A18> PMID:11438670; RfC4<e20> PMID:2498166; 2 more
- rad50 (rad50): rad50<Δ5.1> PMID:15296753
- Orc2: Orc2<unspecified> (recessive, third instar larval stage) PMID:11290306; Orc2<1> (recessive, third instar larval stage) PMID:11290306; Orc2<1> PMID:2498166; 2 more
- ff4: ff4<ff4>
- Grip84: Grip84<R20> (third instar larval stage) PMID:16236791; Grip84<PG66> (third instar larval stage) PMID:16236791
- AMPKalpha: AMPKα<D1> (larval stage) PMID:17486097; AMPKα<D1> (embryonic stage, maternal effect) PMID:17486097
- Xpd: Xpd<SH2137> (embryonic stage) PMID:25431422
- did: did<1> PMID:2498166
- sti (sticky): sti<3>; sti<2>; sti<1> PMID:1664033; 1 more
- ghi: ghi<Z1497> (male, recessive) PMID:15004238; ghi<Z0287> (male, recessive) PMID:15004238
- Axn: Axn<h> (somatic clone) PMID:12403704
- Elys: Elys<5> (embryonic stage, maternal effect) PMID:40359232; Elys<2> (embryonic stage, maternal effect) PMID:40359232
- fwd: fwd<Z0453> (male, recessive) PMID:15004238
- MCPH1 (Microcephalin): MCPH1<Z1861> (embryonic stage, maternal effect) PMID:17895362
- Pp4-19C: Pp4-19C<unspecified> (third instar larval stage) PMID:28040742
- msd1: msd1<ex51> PMID:19684111
- eIF4E1: eIF4E1<Scim-b> PMID:11290718; eIF4E1<Scim-a> PMID:11290718
- Top1: Top1<77> PMID:10885744
- AspRS (Aspartyl-tRNA synthetase): AspRS<k05408> (recessive) PMID:10225996; AspRS<k05411> (recessive) PMID:10225996; AspRS<k05408> (cell autonomous, recessive) PMID:10225996
- God60D: God60D<1> PMID:7867508
- sea: sea<EP3364> PMID:19654186; sea<Δ24> PMID:19654186; sea<unspecified> PMID:19654186
- Asx: Asx<3> (embryonic stage) PMID:16388795
- cmet: cmet<1x1> (recessive) PMID:10893249; cmet<Δ> (recessive) PMID:10893249; cmet<Δ> PMID:12686595
- ttm50: ttm50<Gp99> PMID:17435247
- mora: mora<c02881> (third instar larval stage) PMID:20230755
- Mcm10: Mcm10<Scim19> (embryonic cycle 10) PMID:20498296; Mcm10<Scim19> (embryonic cycle 11) PMID:20498296; Mcm10<Scim19> (embryonic cycle 12) PMID:20498296; 1 more
- rux: rux<hs.PT> PMID:12015119; rux<GMR.PT> PMID:11027291
- pins (partner of inscuteable): pins<P89> (embryonic stage) PMID:12571286; pins<193> PMID:16617104; pins<P62> (P-stage) PMID:21074723; 2 more
- fs(2)A14: fs(2)A14<7-1190> (recessive) PMID:4363796
- Det: Det<Z2775> (male, recessive) PMID:15004238
- aurB: aurB<L27> (adult stage, somatic clone) PMID:30298781
- gnu: gnu<305> (embryonic stage, maternal effect, recessive); gnu<305> (embryonic stage, maternal effect) PMID:28555567
- loco: loco<P283> PMID:15937221
- fsco: fsco<Z1376> (male, recessive) PMID:15004238
- Res: Res<1> PMID:7867508
- CycE: CycE<01672> (recessive) PMID:8843202; CycE<hs.PO> PMID:14623823
- smo: smo<3> (cell non-autonomous, somatic clone) PMID:15809036; smo<3> (cell autonomous, somatic clone) PMID:15809036; smo<3> (somatic clone) PMID:16412615
- fermata: fermata<Z5477> (male, recessive) PMID:15004238
- Mad: Mad<12> (cell autonomous, somatic clone) PMID:15809036
- l(1)dd11: l(1)dd11<1> PMID:2498166
- l(1)dd3: l(1)dd3<1> PMID:2498166
- Tsc1: Tsc1<R453X> (adult stage, somatic clone) PMID:20038815; Tsc1<Q87X> (adult stage, somatic clone) PMID:20038815; Tsc1<W243X> (adult stage, somatic clone) PMID:20038815; 1 more
- Prosbeta2: Prosβ2<1> (larval stage) PMID:16648584
- npr3: npr3<1> PMID:2498166
- swa: swa<unspecified> (embryonic stage) PMID:12431375
- Raf: Raf<11> (somatic clone) PMID:12636917
- ms(3)K81: ms(3)K81<1> (paternal effect) PMID:15668163; ms(3)K81<1> (paternal effect) PMID:7635287
- 14-3-3epsilon (14-3-3epsilon): 14-3-3ε<j2B10> (recessive) PMID:11682604
- BHD: BHD<null> (recessive) PMID:23799055
- dsh: dsh<1> (P-stage) PMID:21074723
- RecQ5 (RecQ5 helicase): RecQ5<D1> (maternal effect) PMID:21570978; RecQ5<D2> (maternal effect) PMID:19013260; RecQ5<D1> (maternal effect) PMID:19013260
- Sse: Sse<C93> (somatic clone, third instar larval stage) PMID:16749923; Sse<13m> PMID:2498166; Sse<13m> PMID:1664033; 1 more
- Psc: Psc<15> (embryonic stage) PMID:16388795; Psc<1> (embryonic stage) PMID:16388795
- Tctp: Tctp<EY09182> (embryonic stage, maternal effect) PMID:24352200
- Cenp-C: Cenp-C<unspecified> PMID:16140985
- wisp: wisp<11-600> (recessive) PMID:10747060; wisp<14-1299> (recessive) PMID:10747060; wisp<12-3147> (recessive) PMID:10747060
- l(3)13m-320: l(3)13m-320<1> PMID:2498166
- slmb: slmb<unspecified> (germline clone) PMID:15857915; slmb<crd>
- mei-S282: mei-S282<1> PMID:17248870
- l(3)SG66 (lethal (3) SG66): l(3)SG66<1> PMID:2498166
- ver: ver<1> (larval stage) PMID:26110638
- PCNA: PCNA<02448> (recessive, third instar larval stage) PMID:11290306
- wac: wac<Δ12> PMID:19289792
- l(3)SG45: l(3)SG45<1> PMID:2498166
- WRNexo: WRNexo<Δ> (embryonic stage) PMID:24709634
- Wee1: Wee1<ES1> (maternal effect) PMID:16139207; Wee1<ES1> (maternal effect) PMID:15589158; Wee1<ES1> PMID:15589158
- fbl: fbl<2> (recessive) PMID:11238410; fbl<3> (recessive) PMID:11238410
- Hsc70-4: Hsc70-4<Δ16> (somatic clone) PMID:16785324; Hsc70-4<e3> (somatic clone) PMID:16785324
- strat: strat<CRISPR> (P-stage, somatic clone) PMID:29967125
- tum: tum<DH15> (embryonic stage) PMID:16280552
- hh (hedgehog): hh<ts2> (somatic clone) PMID:11279500
- RecQ4: RecQ4<19> (recessive); RecQ4<14> (recessive) PMID:19572017
- nbs: nbs<2K> PMID:19520832; nbs<1> (larval stage) PMID:26110638
- vib: vib<Z3934> (male, recessive) PMID:15004238
- msps: msps<P18> (third instar larval stage) PMID:26953351
- asp: asp<E3> (recessive) PMID:2283359; asp<1> (recessive) PMID:3924413; asp<1> (recessive) PMID:2511071; 8 more
- shi: shi<2> (heat sensitive) PMID:25661871
- mus105: mus105<la> PMID:2498166; mus105<A1> (recessive) PMID:108678
- borr: borr<E133> (larval stage, somatic clone) PMID:16224046; borr<unspecified> PMID:16224046
- mi: mi<ΔEY22> (somatic clone) PMID:19723762; mi<ΔEY22> PMID:19723762
- Scim24: Scim24<1> PMID:11290718
- Cap-G: Cap-G<64> PMID:16272408; Cap-G<49Ff-6> PMID:15592865
- ci: ci<94> (cell autonomous, somatic clone) PMID:15809036; ci<94> (somatic clone) PMID:11279500
- bel: bel<6> (somatic clone) PMID:21730191
- Rpn10: Rpn10<Pw+> (larval stage) PMID:12584246
- l(1)dh2: l(1)dh2<1> PMID:2498166
- png: png<1058> (maternal effect) PMID:11514446; png<3318> (embryonic stage) PMID:9247640
- Scim12: Scim12<5> PMID:11290718; Scim12<6> PMID:11290718
- Acf: Acf<1> (recessive) PMID:14752009
- CycB3: CycB3<2> PMID:12620185; CycB3<Δ> (embryonic stage) PMID:18955499
- lmgA: lmgA<03424> (third instar larval stage) PMID:22417125; lmgA<EY11317> (third instar larval stage) PMID:22417125
- ball (ballchen): ball<E107> (third instar larval stage) PMID:25501812; ball<E60> (third instar larval stage) PMID:25501812; ball<E60> PMID:16301329
- l(3)SG31: l(3)SG31<1> PMID:2498166; l(3)SG31<1> PMID:1664033
- luna: luna<Δ1> (maternal effect, pre-blastoderm stage) PMID:24915236; luna<Δ2> (maternal effect, pre-blastoderm stage) PMID:24915236; luna<RNAi.UAS.2> (pre-blastoderm stage) PMID:24915236; 3 more
- pim: pim<3> (recessive) PMID:8548823; pim<IL> (embryonic cycle 15) PMID:12724352; pim<IL> (recessive) PMID:8548823; 3 more
- Zw10: Zw10<5> (larval stage) PMID:1339459; Zw10<4> (larval stage) PMID:1339459; Zw10<15> (larval stage) PMID:1339459; 6 more
- nudE: nudE<39A> PMID:19417004
- sau: sau<Z2217> (male, recessive) PMID:15004238
- lin-52 (lin-52): lin-52<93> (germline clone, maternal effect) PMID:22688510
- crb: crb<11A22> (embryonic stage) PMID:25065591; crb<8F105> (embryonic stage) PMID:25065591
- RpL30: RpL30<k13307> (recessive) PMID:10225996; RpL30<k13302> (recessive) PMID:10225996; RpL30<k00308> (recessive) PMID:10225996
- ddbt: ddbt<Z4344> (embryonic stage, paternal effect) PMID:27029731
- Egfr: Egfr<unspecified> (somatic clone) PMID:12636917; Egfr<tsla> (heat sensitive) PMID:15809036
- twe: twe<+t10> PMID:12919679
- Delta: Delta<RevF10> (somatic clone) PMID:15809035
- tws: tws<430> (third instar larval stage) PMID:28040742; tws<aar-1> (larval stage) PMID:8505381; tws<aar-1> (third instar larval stage) PMID:8382567; 2 more
- mre11: mre11<DC> (larval stage) PMID:26110638; mre11<Δ35K1> PMID:16710445; mre11<58S> PMID:19520832; 2 more
- per: per<01> (third instar larval stage) PMID:33763414
- Iswi: Iswi<1> (embryonic stage, maternal effect) PMID:26549447; Iswi<2> PMID:20194965
- gwl: gwl<unspecified> PMID:14970188; gwl<716> PMID:14970188; gwl<6a> (dominant, embryonic stage, maternal effect) PMID:23857770; 1 more
- Schip1: Schip1<49> (larval stage, somatic clone) PMID:26954546
- thr (three rows): thr<1> (recessive) PMID:8548823; thr<BH9.8> (embryonic cycle 15) PMID:8270646; thr<1> (embryonic cycle 15) PMID:8270646; 5 more
- Grip71: Grip71<GE30807> PMID:16476773
- galla-1: galla1<Δ182> (embryonic stage) PMID:25065591
- woc: woc<rgl> (larval stage) PMID:26110638
- l(3)SG58: l(3)SG58<1> PMID:2498166
- shrb: shrb<GFP.KI> (P-stage) PMID:37226981
- Ctf4 (Chromosome transmission fidelity 4): Ctf4<GD4433> (cleavage stage, maternal effect, heat sensitive) PMID:21470422
- asrij: asrij<9> PMID:22110713
- robl: robl<Z> (larval stage) PMID:10402468
- Sgt1: Sgt1<c01268> (third instar larval stage) PMID:19131964
- Dhc64C: Dhc64C<S3372C> (embryonic stage, maternal effect) PMID:38949648; Dhc64C<6-10> (larval stage) PMID:17360970; Dhc64C<4-19> (larval stage, somatic clone) PMID:21920316
- Orc6: Orc6<35> (larval stage) PMID:33037049; Orc6<35> PMID:19541634
- 22w: 22w<1>
- gammaTub23C: γTub23C<Δ> PMID:7828594; γTub23C<PI> (recessive) PMID:7828594; γTub23C<PI> (recessive)
- hsk: hsk<1> PMID:8913753
- Mad1: Mad1<1> (larval stage) PMID:21511728
- Spc105R: Spc105R<1> PMID:19590494
- ff6 (ff6): ff6<ff6>
- mts (microtubule star): mts<k09822> PMID:9004035
- Pif1: Pif1<167> (embryonic stage, maternal effect) PMID:31537623
- ebi: ebi<unspecified> (embryonic stage 13) PMID:11032805
- Grip91: Grip91<2> PMID:11124805; Grip91<1> PMID:2498166; Grip91<S> PMID:11124805; 1 more
- larp: larp<1>
- ave: ave<108V> (somatic clone) PMID:16600911
- dal: dal<1> (paternal effect) PMID:2133540
- peo: peo<h> (larval stage) PMID:26110638; peo<1> (larval stage) PMID:26110638; peo<2723> (larval stage) PMID:26110638; 2 more
- Sec8: Sec8<Z1010> (male, recessive) PMID:15004238
- Kmn1: Kmn1<G0237> (embryonic stage) PMID:20980244
- AP-2alpha: AP-2α<SH0460> (germline clone) PMID:25661871
- Set8: Set8<20> PMID:17227890
- toc: toc<P> (embryonic stage, maternal effect) PMID:11783007
- fir: fir<unspecified>
- Poc1: Poc1<W45R> (embryonic stage, paternal effect) PMID:28094036
- Sld5: Sld5<c01719> (dominant, third instar larval stage) PMID:20709026; Sld5<A462> (dominant, third instar larval stage) PMID:20709026
- sgg (shaggy): sgg<1> (third instar larval stage) PMID:19029800; sgg<M1-1> (somatic clone) PMID:16542414
- pros: pros<V24> (larval stage) PMID:21552484; pros<17> PMID:25354199
- Hrb27C: Hrb27C<J6> (somatic clone, third instar larval stage) PMID:30257938
- fs(3)A15: fs(3)A15<7-745> (recessive) PMID:4363796
- fzr: fzr<x-3> PMID:16098963; fzr<ie28> PMID:12194827; fzr<ie28> (embryonic stage) PMID:16854973
- mTor: mTor<ΔP> (somatic clone) PMID:12766776
- mei-9: mei-9<b> (recessive) PMID:108678; mei-9<A1> (recessive) PMID:108678; mei-9<a> (recessive) PMID:108678
- Dr: Dr<Δ68> PMID:16093324
- pod (podgy): pod<1>
- cav: cav<1> (larval stage) PMID:26110638; cav<1> PMID:12510197; cav<unspecified> PMID:16710445
- vih: vih<1> PMID:15458643
- mus102: mus102<D1> (recessive) PMID:108678; mus102<A1> (recessive) PMID:108678
- mud: mud<4> (P-stage) PMID:21074723; mud<f01205> (P-stage) PMID:21074723; mud<f01205> (P-stage) PMID:26886796
- sls (sallimus): sls<e4> PMID:11062264; sls<110ry-> PMID:11062264; sls<j1D7> PMID:11062264; 1 more
- ex: ex<697>
- LIMK1 (LIM domain kinase 1): LIMK1<agn-ts3>
- east: east<hop-7> (male, pupal stage) PMID:12665554; east<hop-1> (embryonic stage, maternal effect) PMID:12665554
- Ipo9: Ipo9<KO> (embryonic stage, maternal effect) PMID:33632744
- endos: endos<215-4> (larval stage) PMID:22649080; endos<S067006> (larval stage) PMID:21852956; endos<60> (larval stage) PMID:21852956; 1 more
- ens: ens<HP36480> PMID:24687279
- brm: brm<2> PMID:18985153
- pbl: pbl<2> (recessive) PMID:10485851; pbl<3> PMID:15671062; pbl<5> PMID:9226453; 5 more
- Rae1: Rae1<Z5584> PMID:23788425
- glu: glu<k06821a> (adult stage) PMID:11267866; glu<k06821a>; glu<88-82> PMID:16272408; 1 more
- eas: eas<2> PMID:15766757; eas<alaE13> PMID:15766757
- wts (warts): wts<x1> (embryonic stage, maternal effect) PMID:26592338
- mr: mr<5> (recessive, somatic clone) PMID:9342047; mr<5> (recessive) PMID:9342047; mr<4> (recessive) PMID:9342047; 1 more
- l(3)SG52: l(3)SG52<1> PMID:2498166
- 14-3-3zeta: 14-3-3ζ<P1188> (maternal effect, recessive) PMID:11682604
- Pc: Pc<15> (somatic clone) PMID:17287254; Pc<4> (embryonic stage) PMID:16388795; Pc<15> (embryonic stage) PMID:16388795
- aPKC: aPKC<k06403> PMID:18614576
- hts: hts<1> (female) PMID:15292454
- l(3)SG38: l(3)SG38<1> PMID:2498166

Further genes annotated to more specific terms (11):
- Caf1-180 (Chromatin assembly factor 1, p180 subunit)
- Cbl (Cbl proto-oncogene)
- Cdc7 (Cdc7 kinase)
- E2f1 (E2F transcription factor 1)
- elg1 (enhanced level of genomic instability 1)
- gt (giant)
- His1:CG33864 (histone H1)
- Kdm5 (Lysine demethylase 5)
- lncRNA:CR43356 (long non-coding RNA:CR43356)
- nclb (no child left behind)
- ssp (sunspot)
